negative regulation of amyloid precursor protein catabolic process
Rattus norvegicus, Gene Ontology annotations

Any process that stops, prevents or reduces the frequency, rate or extent of amyloid precursor protein catabolic process.

Identifier: GO:1902992
Synonyms: down regulation of amyloid precursor protein breakdown; down regulation of amyloid precursor protein catabolic process; down regulation of amyloid precursor protein catabolism; down regulation of amyloid precursor protein degradation; down regulation of APP catabolic process; down regulation of APP catabolism
Parent terms: is a negative regulation of protein metabolic process; is a regulation of amyloid precursor protein catabolic process
Regulates: negatively regulates amyloid precursor protein catabolic process
Child terms with annotated genes: negative regulation of amyloid-beta formation (38)
Aspect: biological process
Evidence codes: IDA direct assay; IEA electronic annotation; ISO sequence orthology

Genes annotated directly (5):
- Rock1 (Rho-associated coiled-coil containing protein kinase 1): involved in, ISO
- Prnp (prion protein): involved in, IEA; ISO
- Flot2 (flotillin 2): involved in, ISO
- Mir101a (microRNA 101a): acts upstream of, IDA (occurs in hippocampal neuron) PMID:24592211
- Sorl1 (sortilin related receptor 1): involved in, IEA; ISO

Genes annotated directly: acts upstream of, ISO (5):
- Mir15b (microRNA 15b)
- Mir29a (microRNA 29a)
- Mir29b-3 (microRNA mir-29b-3)
- Mir29b1 (microRNA 29b-1)
- Mir29b2 (microRNA 29b-2)

Further genes annotated to more specific terms (30):
Abca7, Adam10, Apoe, App, Bin1, Chrna7, Clu, Gdpd5, Gga3, Hap1, Igf1, Mir103a1, Mir103a2, Mir153, Mir16-2, Mir186, Mir24-1, Mir24-2, Mir298, Mir339, Mir361, Mir455, Ntrk2, Olfm1, Pin1,
Rtn1, Rtn2, Rtn3, Rtn4, Spon1
